Organism: Mus musculus
Source: Enrichr library CellMarker 2024
Set type: marker genes of a cell type
Resource: http://bio-bigdata.hrbmu.edu.cn/CellMarker/

Genes (170):
Adamts5, Afap1l1, Aldh5a1, Alpk2, Apba2, Por, Arhgap19, Arhgap20, Arhgap22, Arhgdig, Arhgef3, Asap2, B3gat1, Bag3, Cachd1, Cacna1b, Cacna1h, Cacna2d1, Cacna2d2, Calb2, Carhsp1, Cd24a, Cd63, Cdh22, Cdk15,
Chrna1, Chrna4, Cldn23, Cln8, Cmtm4, Cnot12, Col4a2, Cpxm1, Creg2, Csf1, Cyp2s1, Cyp46a1, Cys1, Dclk1, Dera, Disp3, Dlgap2, Dnah10, Dock4, Dok5, Dpy19l1, Elovl5, Ephx4, Erich1, F11r,
F2r, Fam78b, Fbxo40, Fkbp5, Fmnl1, Frat1, Frat2, Frmd5, Ghr, Gnao1, Golga7b, Gpr37, Gxylt2, Hcn3, Hmox1, Hpcal1, Hydin, Igfbp3, Isoc1, Kcnip4, Kcnk12, Kremen1, Ksr1, L3hypdh, Lcp2,
Lmcd1, Lratd1, Lrfn2, Lrrc4c, Lsm11, Maf, Mapk4, Mbd2, Mdga1, Mical1, Mturn, Myl1, Myo1e, N4bp3, Nde1, Nfib, Nfkbiz, Nhsl1, Nhsl2, Nol3, NR1I4, Nr3c1, Tec, Nrcam, Nrde2,
Obscn, Olfml2b, Palmd, Pag1, Parm1, Parp9, Paxbp1, Pcdh20, Pced1b, Pde3b, Plekhh1, Plekho1, Plin2, Pofut1, Popdc1, Ptprd, Pygl, Pygm, Rasd1, Rassf6, Rassf8, Rgs6, Rhou, Rilpl1, Rin2,
Rpp25, Rtl5, Rxrg, Sash1, Sema4g, Sertm1, Sh3bgr, Sh3bgrl, Slc15a5, Slc25a13, Slc7a2, Slc7a8, Smim3, Snta1, Sntb2, Sox12, Spred2, Syndig1, Syngr1, Tanc1, Tbc1d16, Me1, Tcim, Them6, Tiam1,
Tmcc3, Tmem108, Tmem132c, Tmem132e, Tmem229a, Tmem229b, Tmem268, Tmem65, Trim24, Trim54, Tsen54, Tspan4, Tspan9, Ttc38, Upp1, Vldlr, Vps8, Wdr91, Wscd2, Zfhx3

Set: Type IA Spiral Ganglion Neuron Brain Mouse
